# cerebellar central artery

Organism: Danio rerio
Source: ZFIN single-gene phenotypes, by affected structure or process
Aspect: zebrafish anatomy

Extend upward from the PCS, branch to provide an arterial feed to the hindbrain, then drain back down into the PHBC.

Genes whose perturbation gives this phenotype (8):
- nup98 (nucleoporin 98 and 96 precursor): (hemorrhagic) y1Tg + MO1-nup98 ZDB-PUB-100811-15; (hemorrhagic) WT + MO1-nup98 ZDB-PUB-100811-15
- pdgfrb (platelet-derived growth factor receptor, beta polypeptide): (vascular associated smooth muscle cell decreased amount) pdgfrb<sa16389/sa16389>; ncv1Tg; ncv22Tg ZDB-PUB-160310-12
- pld1a (phospholipase D1a): (disorganized) zn1Tg + MO2-pld1a ZDB-PUB-090429-1
- rnf213a (ring finger protein 213a): (angiogenesis process quality) rnf213a<zf1060/zf1060>; zf531Tg ZDB-PUB-160430-9
- rspo1 (R-spondin 1): (absent) rspo1<y135/y135>; y1Tg/y1Tg ZDB-PUB-111027-31; (absent) y1Tg/y1Tg + MO3-rspo1 ZDB-PUB-111027-31
- si:ch211-185a18.2 (si:ch211-185a18.2): (branchiness) si:ch211-185a18.2<i264/+>; si:ch211-185a18.2<i265>; si:ch211-185a18.2<i262/+>; y1Tg ZDB-PUB-111114-3
- vegfaa (vascular endothelial growth factor Aa): (decreased amount) vegfaa<zf1091/zf1091>; s843Tg ZDB-PUB-171019-22; (angiogenic sprout decreased amount) vegfaa<zf1091/zf1091>; s843Tg ZDB-PUB-171019-22; (decreased amount) vegfaa<zf1090/zf1090>; s843Tg ZDB-PUB-171019-22; 1 more
- yap1 (Yes1 associated transcriptional regulator): (constricted) yap1<ncv101/ncv101>; y1Tg ZDB-PUB-170330-7

Identifier: ZFA:0005021
Synonyms: CCtA
Parent terms: is a central artery
